Relations of Homo sapiens HMGN2 in MSigDB transcription factor motif sets, through Pathway Commons

HMGN2 has its expression controlled by ARNT; CEBPA; CRX; DDIT3; E2F1; EGR1; EGR2; EGR3; EGR4; ELF2; FOXA1; FOXJ1; FOXO4; GTF3A; HIF1A; LMO2; MAF; MAZ; MEIS1; MSX1; MYC; MYCN; MYOD1; MYOG; NF1.
HMGN2 has its expression controlled by NR3C1; PAX4; POU6F1; PPARA; RB1; REPIN1; RFX1; SP1; SPZ1; SRY; TCF12; TCF3; TFAP4; TFDP1; UBP1; VSX1; ZEB1.